Organism: Homo sapiens
Source: Enrichr library Rummagene transcription factors
Set type: gene sets mined from supplementary tables of open-access papers
Resource: https://rummagene.com/

Genes (179):
DACH1, ADAMTS2, CSGALNACT1, ADAMTSL2, MERTK, RTN2, MYCT1, GPR85, DISP2, TMEM200C, MAPKAPK3, DIO2, CASKIN2, EPHB2, EEF1A2, CELF3, TBX3, KCNK3, RELA, KCNA3, OBSL1, PRDM11, NOTUM, ZIC1, RAP1GAP,
CDH22, BAIAP2, TBX5, TSHR, LPCAT1, FAM167A, STMN4, PLCH2, CUX2, CACNA1I, ASCL2, ACSS1, CBFA2T3, CISH, RPH3AL, MMP16, ADORA2B, OSBP2, PTHLH, ELFN1, LINGO1, IL18R1, CALB1, MICALL2, CACNA2D2,
SRPK3, PSD2, GHR, SYNDIG1, CHST1, GPR153, TMEM255B, CASZ1, LPL, NRXN2, DRAXIN, KCNK10, MCF2L, KIF26A, FAM43A, SORCS2, MEGF6, KIF21B, ATP11A, ITM2A, STARD4, ATP6V1C2, ELN, DOC2B, LDB2,
MEST, GLI2, SEMA6A, MYO1B, RCOR2, GABRA3, WNT7B, SEZ6L, ABTB2, PRR5, MTSS2, ITPKC, PCDH8, QPCT, COL18A1, ENPP1, PDZRN4, MAGI3, DRP2, L1CAM, GNG3, JAG1, CACNA1B, HOMER2, IGF2,
TMC6, PTN, GPSM1, PIK3R3, ANGPTL6, KCNC4, PGF, DOK4, PCP4L1, CAMK2B, SCG3, FHDC1, DACT1, PIEZO1, ST8SIA2, ELF3, SLC35E4, CSPG4, CACNA1G, SP5, MAPT, TMTC4, MAMDC4, COL9A3, CMTM8,
RUNDC3A, FAT4, PID1, CLDN10, CHD5, DPYSL4, NRP1, JAG2, CCND1, EDA, TMEM132C, FMNL3, SDC1, GDF10, ACP3, PAPSS2, MGLL, GET4, TMEM63C, VSIG10L, PDE10A, UNC5A, ECEL1, BRINP2, VIPR1,
ST8SIA3, ARAP3, ARHGAP28, CABP7, FRMD4A, CELSR3, FZD2, INPP5A, FAR2, ELAVL3, UBE2QL1, SCN8A, CEMIP2, LFNG, NES, LMO1, APBA2, MAGEL2, GCNT2, NALF1, RUNDC3B, NFATC4, ADAP1, TSPAN4, THSD7A,
SCARA3, ELL3, KCNQ2, GPC1

Gene list: PMC6411037-NIHMS981149-supplement-4.xlsx-Table S3E-Table S3E Result Of GSEA With Human ST-EPN-RELA Gene Set DEGs In PDGFA Tumors Relative To RELA Fusion Tumors Are Listed In The Table RELA
Study: PMC6411037
